# congenital disorder of glycosylation type IIe

Organism: Xenopus laevis
Source: Alliance of Genome Resources disease annotations
Evidence codes: IEA electronic annotation

A congenital disorder of glycosylation type II that has material basis in a mutation of the COG7 gene on chromosome 16p12.2.

Associated genes (2):
- cog7.S (component of oligomeric golgi complex 7 S homeolog): implicated via orthology, IEA based on COG7 (Hsa)
- cog7.L (component of oligomeric golgi complex 7 L homeolog): implicated via orthology, IEA based on COG7 (Hsa)

Identifier: DOID:0070257
Synonyms: carbohydrate deficient glycoprotein syndrome type IIe; CDG2E; CDG IIE; CDGIIE; CDG syndrome type IIe; COG7-CDG
Parent terms: is a congenital disorder of glycosylation type II; is a autosomal recessive disease
